Organism: Homo sapiens
Source: Alliance of Genome Resources disease annotations
Evidence codes: IAGP association of genotype and phenotype

Associated genes (1):
- HPD (4-hydroxyphenylpyruvate dioxygenase): implicated, IAGP

Disease: hawkinsinuria
An amino acid metabolic disorder characterized by a defect in tyrosine metabolism with transient metabolic acidosis and tyrosinemia that improves with a phenylalanine and tyrosine restricted diet and presence of the hawksin metabolite in the urine throughout life that has material basis in heterozygous mutation in HPD on chromosome 12q24.31.
Identifier: DOID:0111362
Synonyms: 4-alpha-hydroxyphenylpyruvate hydroxylase deficiency; 4-HPPD deficiency; 4-hydroxyphenylpyruvic acid dioxygenase deficiency
Parent terms: is a autosomal dominant disease; is a tyrosinemia
